Organism: Danio rerio
Source: FishEnrichr library Phenotype GeneRIF
Set type: genes linked to the term through PubMed papers that mention both

Genes (10):
abcc6a, cd164, irx1b, mecom, mnx2b, notch1a, osr1, p2rx7, sim1a, wt1a

Set: proximal convoluted tubule development
